Organism: Homo sapiens
Source: miEAA, miRPathDB GO Molecular function mature

microRNAs (1):
hsa-miR-4268

microRNA set: glucose transmembrane transporter activity
